Organism: Homo sapiens
Source: ChEA3 tissue library, innate immunity
Content: genes co-expressed with the factor in samples of this tissue

Co-expressed genes (300):
ACAP3, PACS2, PPP1R26, MATCAP1, NRBP2, LAMB2, RAB11FIP3, LRRC75B, PKD1, RGS11, BRF1, DNAJB2, CLIP2, PTMS, GDI1, CIRBP, GPSM1, AKT1, MRC2, PTOV1, CROCC, ARVCF, KIFC2, ZSCAN18, SAMD14,
CTB-50L17.10, EVI5L, NUMA1, ELFN1, CELSR1, ADAMTS10, MARK4, TCEA2, MEGF8, GFOD3P, SEPTIN5, CTIF, PLXNB3, SAMD1, DLG4, PSD, MEX3D, AXIN1, LLGL1, AGPAT4, NOTCH3, CTNNBIP1, ZNF337, PLCG1, MIB2,
LSM14B, SPTBN4, ADGRL1, PLEKHG5, NLGN2, TRIM3, STK11, SLC22A17, STK25, TCF3, TUBB2A, PNMA3, CELF3, SEMA4G, CHD3, KLHL25, DCTN1, PCBP4, EFS, TIMP2, DDR1, ARHGAP33, NACAD, DCHS1, RTL8C,
SEMA5B, MAGED4, GID8, FARP1, CNTFR, TMEM59L, PHC1, APC2, KIF1A, AHSA2P, CLEC18B, BOK, PALM, DPYSL4, FRMD4A, BRSK1, L1CAM, B4GALNT4, RP5-1187M17.10, SOX2, FGFR1, MAP3K10, PHF2, LRRC4B, ITGB4,
BAIAP3, MAPK8IP1, IFT140, HNRNPA0, CSDC2, ROBO3, TSPAN11, PELP1, REEP2, NSMF, FAM219A, ATP1B2, GOLGA8A, ADGRG1, CELSR2, ZBTB4, SORCS2, CSNK1E, DKK3, NNAT, TCEAL3, SPEG, ADAMTS7, OBSL1, SDC3,
ADGRB2, LAMA5, JPH4, PITPNM3, KAZN, CACNG7, B3GAT1, BRSK2, TSR3, ANO8, SLIT1, SALL2, ADCY6, ZNF853, CLSTN1, STMN3, MTSS2, ZNF704, PIANP, GRIK5, SH3BP4, C14orf132, B4GAT1, CORO2B, SHC2,
SEMA6C, TMEM108, ABCA3, CNIH2, DAB2IP, ECE1, ZNF48, ENO2, MAGED4B, FGF11, SLC22A23, VIM, ALKBH5, PCDHGB6, CASKIN1, SCRT1, RAB6B, SBK1, CHPF, KCTD15, DTX3, CADM3, KCTD2, CACNG4, ATAT1,
DUSP26, AC138969.4, PDZD4, GNL1, PLXNA2, DEAF1, ZNF423, GOLGA2P7, MYL6, KCNQ2, IQCE, MAN1B1, MAGED2, SEPTIN3, LYPD1, BEX4, CADM4, MMP24, TUBB3, ZFTA, CRMP1, NDN, BCL9, PTPRF, RTL6,
NKAIN1, TUSC1, MEIS3, SMIM10L2A, FAM171A2, MEX3A, PLXNB1, PXDNL, CEP250, MAPT, AUTS2, AEBP1, CH17-5A7.1, C1QL1, KIF3C, POU3F3, GNG3, TTYH1, MMP15, SYT11, ELMOD1, RNF187, ADCY5, BOC, CLIP3,
EFNB1, NFATC4, EFNB3, PTK7, SDK1, DPYSL5, ADD1, OLFM2, NRCAM, RND2, UBE2H, KLC1, TLE1, MRFAP1, CRB2, KIF5A, MPRIP, FBLL1, GPRC5B, RGMA, ARHGEF25, SOX8, GNAO1, CYTH2, NOL3,
PTPN21, PCSK1N, TMEM132D, PAM, CHST3, PON2, NYAP1, MTA1, MTURN, SAFB, DENND2B, TSPAN7, CDH4, TRIM67, APLP1, STMN4, GNAZ, TRIM9, BEX3, TFAP2B, NACC2, SCRN1, NGRN, CELF5, CELSR3,
LRP4, LMTK3, FMN2, ZNF629, DISP3, KDM4B, SV2A, CHST10, FKBP9, PRR36, TRO, CLU, ASIC1, SEMA6D, SYBU, FNDC4, DENND2A, TMEM132C, ST8SIA2, MAST1, IGDCC4, GAL3ST3, GPRASP1, ZIC4, MCF2L

Transcription factor: SGSM2 (small G protein signaling modulator 2)
